# LHX8 (LIM homeobox 8)

Organism: Homo sapiens
Source: ChEA3 tissue library, hematopoietic
Content: genes co-expressed with the factor in samples of this tissue

Co-expressed genes (300):
AC093063.2, IGLV3-7, ITGB7, UBE2QL1, RP11-407A16.1, PCP4, BHLHA15, RP4-668E10.2, UGT2B17, NLRP7, HES7, TXNDC5, IGLC1, SCNN1B, HINT3, CTC1, GBP1P1, SLC25A48, SOWAHB, RP5-875O13.6, EMX2, FEZF1, SCAND3, PPM1N, IGLV3-4,
ERN1, CELF5, TMC5, ELK2AP, AC004870.5, MAL2, RP11-677O4.4, MAPKAPK5P1, IGLCOR22-2, HNRNPABP1, PCMTD1P1, TMEM107, CNOT7P2, MEIOSIN, GFY, OR4F16, OR4F29, SNX18P14, UBTFL9, IGLV2-14, CTB-60B18.22, KCNK16, ACTR3BP3, RP11-702C7.2, CACNA1E,
LMO3, DPP9, OPN1MW3, AC091493.1, RAC1P9, ZNF75A, RPS3AP46, HMGB4, CYP2G2P, CFAP157, CSKMT, EXOC7P1, ZNF66, ASS1P5, RP11-451H23.2, KLF14, AC064850.4, RPL12P34, HMGN1P14, CEACAM18, RPL12P23, RP11-707M1.1, RP4-799P18.5, PGLYRP2, IGLV2-11,
RP11-748H22.1, LEFTY2, IFNL4, RP5-901A4.4, EFR3B, GCM1, AC073150.6, CXXC4, OR51D1, ADRB1, DUX4L45, KNCN, SCUBE1, OR51G2, ADAMTS18, CDK2AP2P1, IGLL5, CGB2, NPM1P14, OR4C46, OR2A14, CDK2AP2P3, SDC3, RP11-566H16.1, RP11-112L18.1,
PCNX2, RP11-500M8.6, IGLVIV-53, CTD-2020P22.1, PHB1P16, OR12D3, LRRC31, GTSF1L, OR4C3, BX842568.1, PTGER4P2, ISCA1P4, CIMIP7, RP11-341D18.6, RP11-313I2.5, UQCRBP3, TRPV4, CRISP1, ZNF280A, OR8J3, AL353997.11, NOX5, MTHFD2P1, PIH1D2, SNRPGP2,
RP11-439E19.6, ARL6IP1P2, RPL5P19, RP4-604G5.3, MAGEB18, CTB-54O9.9, AC140725.8, KLHL4, DHX57, RGS7BP, FGF18, RP11-589M2.1, RP11-529J17.3, TUBA3C, IL22RA1, GRIA4, AC004386.4, NDUFS7, ST13P2, OR4C7P, SNHG32, RP11-551G24.3, CDK2AP2P2, GPR37, CTC-534B23.1,
YME1L1, RP11-362I1.2, NEFHP1, OR51A5P, TRIM75, JCHAIN, USP9YP9, RP11-32B5.4, ALOX12P1, SIAE, ZNF324B, KRT18P8, TRIM72, RP11-69H7.2, RP11-554D14.1, RP11-75L1.6, AC027612.3, TAGLN2P1, MAGEA1, MIR9-1HG, PLEKHA3, RNASEH1P1, SLC35G6, GPR85, PKP2,
RP11-234P3.4, DPP6, ZBTB38, RP11-382F24.1, WSCD1, RPL3P8, RTL3, C19orf48P, RP13-582O9.6, LA16C-60G3.7, ENPP1, SFTPC, CDKL1, ABC13-47488600E17.1, TFAP2C, PPIL6, POU2F3, HTR1E, RP5-874C20.7, THEMIS, RP11-434D2.11, CELF4, SFI1, LA16C-2F2.5, OR7E96P,
RP11-405F3.2, HOXD12, CT62, PDPK2P, TAF1A, RP11-549B18.3, OR52B4, RP11-259G18.2, GTF2A1, ACTN2, MDGA2, RABGGTB, PRAMEF12, VN1R79P, NTMT2, SLC6A10P, SOX8, BCDIN3D, OR51T1, RP11-462H3.2, MUC16, KLLN, DGAT2L6, RPS2P45, GPR158,
NOVA1, CHI3L2, PRAC2, C12orf57, AC004066.2, RP11-107P7.6, AC024067.1, OTUD5, ADAM24P, GPR15LG, OR6V1, NIFKP4, PAK5, RP11-566K19.11, LCN1, RP11-21I4.3, KLF17P1, RP1-203P18.1, ELOA3BP, ZNF859P, RP1-151B14.9, UGT2B29P, RP11-719N22.1, P2RX2, CD28,
AC068042.1, CALB1, RP11-444B24.2, DUXAP6, RFPL4AP1, SLC16A11, OR2J2, OR1S2, RP11-146E13.5, LA16C-60H5.7, H2AC25, RP11-9E13.4, MAGI1, MROH2B, OR2L5, OXCT2, ROR1, RPL35AP15, AWAT1, GPR35, PRAMEF8, QPCT, ANHX, NF1P8, PES1P1,
GATA5, PCDH17, SAMD13, RP11-320A16.1, FOXD4L4, OPN4, PDGFA, FAM110D, BLTP3A, ATP2C2, SALL1P1, RP11-451G4.2, LL0XNC01-220B11.1, PTGIR, RP11-263F14.3, OSBPL9P4, HCFC2, RP11-43P5.1, RBFOX1, DNAH11, OR1X5P, AP004290.1, ACE2, RP11-123J14.4, OR2L3
